GO term: adenylosuccinate synthase activity
Species: Danio rerio
Database: Gene Ontology annotations
Description: Catalysis of the reaction: L-aspartate + GTP + IMP = N(6)-(1,2-dicarboxyethyl)-AMP + GDP + 3 H+ + phosphate.
Identifier: GO:0004019
Parent terms: is a ligase activity, forming carbon-nitrogen bonds
Aspect: molecular function
Evidence codes: IBA biological aspect of ancestor; IEA electronic annotation; ISS sequence or structural similarity

Genes annotated directly (3):
- adss1 (adenylosuccinate synthase 1): enables, IEA; ISS; IBA
- adss2 (adenylosuccinate synthase 2): enables, IEA; IBA
- adss2l (adenylosuccinate synthase 2, like): enables, IEA
